PFOCR Pathway Figure Associations 2024
Organism: Homo sapiens
Source: Harmonizome
Sets of genes/proteins extracted from pathway figures in research publications using optical character recognition, updated for 2024

MTOR, PDK1, PTEN, RHEB, TSC1, TSC2 (PMC2912204__F1; PIK3CA and KRAS mutations predict for response to everolimus therapy: now that's RAD001 (Pathway Figure Optical Character Recognition, ))
ARC, EEF2, EEF2K (PMC2743934__F8; Elongation Factor 2 and Fragile X Mental Retardation Protein Control the Dynamic Translation of Arc/Arg3.1 Essential for mGluR-LTD (Pathway Figure Optical Character Recognition, ))
DBP, SMAD2, SMAD4 (PMC2740793__F2; TGFB signaling pathway (Pathway Figure Optical Character Recognition, ))
CD40, SMAD2, SMAD3 (PMC3233625__F3; Pleiotropic functions of EAPII/TTRAP/TDP2. (Pathway Figure Optical Character Recognition, ))
EGF, EGFR, PC (PMC3153880__F3; Schematic representation of the effect of conventional treatment (Conv) and novel treatment (TKIs) on tumor behavior through the EGF-EGFR pathway (Pathway Figure Optical Character Recognition, ))
APC, CDC42, GSK3B, NUMB, RAC1, RHOA (PMC2742086__F2; Functional and structural organization of migratory mesenchymal cells (Pathway Figure Optical Character Recognition, ))
CDC7, DHFR, DTL, MCM3, ZEB2 (PMC3221387__F1; Impact of miR-215 on cell proliferation, cell cycle, chemoresistance, and EMT (Pathway Figure Optical Character Recognition, ))
NAMPT, NMNAT1, NMNAT2, NMNAT3 (PMC2743781__F3; NAD biosynthetic pathways from nicotinamde and nicotinic acid in yeast, invertebrates, and mammals (Pathway Figure Optical Character Recognition, ))
EZH2, MECP2, PRC1 (PMC2819585__F7; MeCP2 controls an epigenetic pathway that promotes myofibroblast transdifferentiation and fibrosis (Pathway Figure Optical Character Recognition, ))
BCL2, BID, CASP9, FADD (PMC2888475__F1; Cellular apoptosis pathways and intervention by both cellular anti-apoptotic proteins and viral proteins encoded by oncolytic Ad, HSV and VV (Pathway Figure Optical Character Recognition, ))
BAD, BAX, TRA (PMC3206202__F9; Expression Profiling Reveals Differential Gene Induction Underlying Specific and Non-Specific Memory for Pheromones in Mice (Pathway Figure Optical Character Recognition, ))
CXCR4, HIF1A, MTOR (PMC3207123__F1; A view of CD133 expression as it relates to variety of normal tissue and cancer stem cells (Pathway Figure Optical Character Recognition, ))
GALC, GATC, GLA, SMS (PMC2882741__F1; Schematic view of the GSL metabolism pathways (Pathway Figure Optical Character Recognition, ))
MT-CO2, IL1B, IL1R1, MUC5AC, PGF (PMC2756474__F7; CREB Mediates Prostaglandin F2Alpha-Induced MUC5AC Overexpression (Pathway Figure Optical Character Recognition, ))
JUNB, MYD88, STAT1, TRAF6 (PMC2773416__F6; Diagrammatic representation of intracellular pathways that lead to the production of IL-12p40 and the mechanisms of azithromycin (AZM) to inhibit the expression of IL-12p40 upon the stimulation of LPS/IFNG (Pathway Figure Optical Character Recognition, ))
APOA1, IL1B, JAK2, STAT3, TLR4 (PMC3077584__F6; The effects of apoA-I on TNFA mRNA stabilization in LPS-stimulated macrophages (Pathway Figure Optical Character Recognition, ))
BCR, CD22, LYN, SIAE (PMC2758290__F1; The SIAE (sialic acid acetylesterase)-Siglec pathway for inhibitory signaling (Pathway Figure Optical Character Recognition, ))
GAN, UST, WAS (PMC10379125__F5; Transcriptome-Wide Identification and Response Pattern Analysis of the Salix integra NAC Transcription Factor in Response to Pb Stress (Pathway Figure Optical Character Recognition, ))
CCND1, CCND2, SHH, SMO, SUFU (PMC3213765__F13; The sonic hedgehog signaling pathway in the primary cilium (Pathway Figure Optical Character Recognition, ))
MTOR, RHEB, TSC2 (PMC2804114__F1; IR and IGF family signaling pathway (Pathway Figure Optical Character Recognition, ))
ASCL2, FGF8, GATA2, IDS, NODAL, SMAD7 (PMC2888385__F6; Nodal-Smad2 signaling regulation of the BMP pluripotency pathway in mouse ES cells (Pathway Figure Optical Character Recognition, ))
AR, EGFR, FSHR (PMC2871922__F4; Regulation of spermatogenesis processes by non-classical testosterone signalling (Pathway Figure Optical Character Recognition, ))
CYP2D6, CYP3A4, SRC, SULT1A1 (PMC2980759__F1; Examples of the inter-relationship between host, tumor, and environmental factors (pharmaco-epi-bio-genomic triad) that determine the response to tamoxifen in an individual patient (phenotype) (Pathway Figure Optical Character Recognition, ))
CDK2, E2F4, SKP2 (PMC3156249__F1; B-Myb, Cancer, Senescence, and MicroRNAs (Pathway Figure Optical Character Recognition, ))
GRB2, PDK1, PDK2, RAF1 (PMC2713381__F8; MMP-9 controls Schwann cell proliferation and phenotypic remodeling via IGF-1 and ErbB receptor-mediated activation of MEK/ERK pathway (Pathway Figure Optical Character Recognition, ))
BAX, PARL, PINK1, TRAP1 (PMC2871738__F3; Role of the major PD-associated genes in mitochondrial dysfunction (Pathway Figure Optical Character Recognition, ))
BNIP3, CITED2, NRF1 (PMC2989879__F3; The RB tumour suppressor pathway in oxidative stress responses in the haematopoietic system (Pathway Figure Optical Character Recognition, ))
BAX, BCL2, C3, C9, XIAP (PMC2711321__F2; Wiring diagrams for a three-module decomposition of the intrinsic apoptotic pathway (Pathway Figure Optical Character Recognition, ))
GHRH, IGF1R, IGF2R, MTOR, PTEN, SHE (PMC3103989__F1; Endocrine, paracrine and autocrine regulation of the IGF-1R pathway and therapeutic strategies for its disruption (Pathway Figure Optical Character Recognition, ))
CIT, NTM, PTS (PMC3233056__F7; Different expressed proteins indicated in glycolysis, TCA cycle, pentose phosphate pathway, nucleotide metabolism, amino acid metabolism, and cell wall development (Pathway Figure Optical Character Recognition, ))
